# adenylate cyclase-inhibiting G protein-coupled acetylcholine receptor signaling pathway

Organism: Canis lupus familiaris
Source: Gene Ontology annotations
Aspect: biological process
Evidence codes: IBA biological aspect of ancestor; IEA electronic annotation

An adenylate cyclase-inhibiting G protein-coupled receptor signaling pathway initiated by acetylcholine binding to its receptor, and ending with the regulation of a downstream cellular process.

Genes annotated directly (1):
- CHRM2 (cholinergic receptor muscarinic 2): involved in, IEA

Genes annotated directly: involved in, IBA; IEA (6):
- CHRM1 (cholinergic receptor muscarinic 1)
- CHRM3 (cholinergic receptor muscarinic 3)
- CHRM4 (cholinergic receptor muscarinic 4)
- CHRM5 (cholinergic receptor muscarinic 5)
- HRH3 (histamine receptor H3)
- HRH4 (histamine receptor H4)

Identifier: GO:0007197
Synonyms: muscarinic acetylcholine receptor, adenylate cyclase inhibiting pathway; muscarinic acetylcholine receptor, adenylyl cyclase inhibiting pathway
Parent terms: is a adenylate cyclase-inhibiting G protein-coupled receptor signaling pathway; is a G protein-coupled acetylcholine receptor signaling pathway
